FOXC2 (forkhead box C2)
Homo sapiens, ChEA3 tissue library, hematopoietic

Content: genes co-expressed with the factor in samples of this tissue

Co-expressed genes (300):
COL7A1, TERT, COL6A3, PRRX2, DPYSL3, ADRA1B, ITGA3, STX1A, LOXL1, PCOLCE, NIBAN2, KPRP, SERINC2, IRX2-DT, MT2A, STC2, FJX1, COL16A1, ABLIM3, HTRA1, LCE1F, COL13A1, DKK3, SPEG, CAVIN3,
MXRA8, ATOH8, ZBTB45P2, MAGEC2, SYF2P2, COL6A2, SUSD4, CDH20, HRCT1, ANKRD31, VASN, TRNP1, MMP2, APOC3, FOXQ1, LCE1E, MRGPRF, RP11-100G15.7, CEP170B, FN1, SIX2, FHOD3, LAMC1, COL6A1, UCN2,
FZD8, ITGB5, TMEM158, PCBP4, TPM2, IGFBP6, CA12, BANF1P2, IQCJ-SCHIP1, MMP14, GPR39, EMILIN1, EPHA2, CIDEC, FIBIN, FKBP10, TUBB3, STC1, PYGB, TNS2, CHPF, SEMA3F, WLS, FAM20C, PDLIM4,
CTB-60B18.15, GLIS1, SRPX, DCBLD2, PAMR1, GAS6, TNFRSF12A, TWIST2, IFI6, ADAMTS5, IRS1, NT5E, AKR1B1, SLC1A1, SH3PXD2B, RCN3, LAMB1, SOX9, NQO1, EFEMP2, AMOTL2, SERPINE1, SNPH, DCN, CD151,
MRC2, SHC1, LCE1B, TGFBI, CLMP, FOXD1, P3H3, NPAS2, QSOX1, ZP3RP, TSPAN4, SSC5D, PAPPA, TPBG, ENG, TMEM100, HOXC10, SERPINE2, NTM, HMGA2, CCDC85B, ITGA5, B3GNT9, NHERF2, MEDAG,
RPS6KA2, SNED1, IFNE, SMPD1, HAS1, ANGPTL4, LRP1, WNT5A, OR10J6P, LTBP2, RP11-350J20.9, SYDE1, LTBP3, DNER, COPZ2, AGRN, PCDHGA2, KCNMA1, CNOT12, VEGFA, ADGRF4, KAZALD1, GPC1, EDNRA, ERRFI1,
BASP1, ANPEP, ARL2BPP7, FSTL1, WNT5B, IGFBP4, PLEC, FBN1, RP11-760D2.10, SFRP1, COL1A2, ITGA11, GLIS2, CAV1, RP11-303G3.6, COL1A1, SCARF2, SLC16A3, RP11-550I15.1, PLXNA2, ANGPTL2, ANTXR1, TIMP2, CARD10, SPSB1,
PDGFRB, GGTLC4P, PERM1, DVL1, SMOC1, PC, NAGS, LCE1C, MET, TNC, OSMR, SEPTIN10, ITGA2, BCL9L, FZD2, HOXD4, TRAM2, SIX1, CAVIN1, PERP, TMEM59L, PCDHGA4, SPOCK3, LURAP1L, ADAM9,
NFE2L1, SNAI2, CTXN1, IFNWP19, MT1L, ANXA2, RP11-834C11.12, C10orf62, LTBP1, RRAS, TEX13B, HSPB1, AOX1, RP11-231C18.3, PLOD1, BDNF, TRIOBP, SCARA3, CTSL, APOA5, CBARP, AC009336.19, MFGE8, PLXNA1, SNX7,
GPR37, ITGB1, GNG12, GALNT5, HOXD8, HEPH, G6PD, DMBT1, KIRREL1, IER5L, CCN2, NR2F1, PPL, CCN1, EHD2, IFNWP2, ZNF433, CPNE7, TFPI2, STEAP1B, ITPR3, SPARC, CGB8, ADAMTS1, PCGF2,
ADAMTS7, SECTM1, RP11-295K3.1, SMTN, RAB11FIP5, PHLDA2, C11orf87, EGFR, FOSL1, KRTAP1-5, RP11-5A19.5, LYPD1, EVA1A, GGN, RTL8C, NUP35, CYP24A1, ARMCX2, NNMT, CERCAM, GIPC1, CYB5R3, ID4, PTX3, ZCCHC24,
CITED4, TIMP1, MT1E, PROK1, LAMA4, LRRC17, CD276, IGFBP7, SIX5, TMEM171, RIN1, POLR2L, PLEKHN1, VPS37D, ARHGEF25, LGALS1, LRRC73, PLPP3, PRRX1, AHNAK2, EPS8L2, PHLDA1, NLGN2, KIAA1549L, PRSS23
